# V1A vasopressin receptor binding

Organism: Bos taurus
Source: Gene Ontology annotations
Aspect: molecular function
Evidence codes: IBA biological aspect of ancestor

Binding to a V1A vasopressin receptor.

Genes annotated directly (1):
- AVP (arginine vasopressin): enables, IBA

Identifier: GO:0031894
Parent terms: is a vasopressin receptor binding
